Organism: Homo sapiens
Source: Harmonizome dataset ClinVar Gene-Phenotype Associations 2025
Set type: phenotype
Association: gene-phenotype associations by crowd-sourced curation
Measurement: genetic association by literature curation

Genes (7):
COL7A1 ALOX12B PNPLA1 SULT2B1 SDR9C7 KRT1 GJB2

Set: Ichthyosis
An abnormality of the skin characterized the presence of excessive amounts of dry surface scales on the skin resulting from an abnormality of keratinization. (Human Phenotype Ontology, HP_0008064)
Link: https://www.ncbi.nlm.nih.gov/medgen/7002
